# GOBP_NEURON_FATE_DETERMINATION

Organism: Mus musculus
Source: MSigDB 2026.2.Mm, GO biological process

neuron fate determination

Members (9):
- Atoh1 (atonal bHLH transcription factor 1)
- Cdc42 (cell division cycle 42)
- Fezf2 (Fez family zinc finger 2)
- Foxg1 (forkhead box G1)
- Lbx1 (ladybird homeobox 1)
- Nkx2-2 (NK2 homeobox 2)
- Otx2 (orthodenticle homeobox 2)
- Prrx1 (paired related homeobox 1)
- Wnt1 (WNT family member 1)

Exact source: GO:0048664
